# Memory T cell, Stomach

Organism: Homo sapiens
Source: CellMarker 2.0
Tissue: Stomach
Condition: normal

Marker genes (1):
- CD45RO: experiment (PMID 31615816)

Cell Ontology: CL:0000813
Papers: Tumor Immune Microenvironment and Chemosensitivity Signature for Predicting Response to Chemotherapy in Gastric Cancer. Cancer immunology research 2019 (PMID 31615816)
